CAMK2A (calcium/calmodulin dependent protein kinase II alpha)
Homo sapiens, KEA3, prePPI library

Content: binding partners predicted by PrePPI

Interacting proteins (604):
AAK1, ABI1, ABL1, ABL2, ABRA, ACR, ACTN1, ACTN2, ACTN3, ACTN4, ACVR1B, ACVR1C, ACVR2B, ADD1, ADD2, ADRB2, AGAP1, AGER, AGT, AKT1, AKT2, AKT3, AKTIP, ALK, AMH,
AMHR2, ANKK1, ARAF, ARHGAP32, ARHGEF2, ARMC1, ARRB1, ARRB2, ASB12, ASB15, ASB16, ATF1, ATP2A1, ATP2A2, AURKA, AURKC, AXL, BAG6, BCL10, BCL2, BCL3, BCR, BLK, BMPR1A, BMPR1B,
BMPR2, BMX, BRAF, BRD4, BRSK1, BRSK2, BTRC, BUB1, CACNA1A, CALML3, CAMK1, CAMK1D, CAMK1G, CAMK2A, CAMK2B, CAMK2D, CAMK2G, CAMK2N2, CAMK4, CAMKK1, CAMKK2, CAMKV, CARD11, CASK, CAT,
CCND1, CDC42BPA, CDC42BPB, CDC42BPG, CDCA8, CDK1, CDK10, CDK11B, CDK13, CDK14, CDK15, CDK17, CDK18, CDK2, CDK20, CDK4, CDK5R1, CDK5R2, CDK9, CDKL1, CDKL2, CDKL4, CDKN2A, CEBPB, CETN1,
CHAT, CHEK1, CHMP5, CHUK, CIT, CLK2, CLK3, CLK4, CLTC, CNGB3, COBL, CREB1, CSNK1A1, CSNK1A1L, CSNK1D, CSNK1E, CSNK1G1, CSNK1G2, CSNK2A1, CSNK2A2, CSNK2A3, CYLD, DAPK1, DAPK2, DAPK3,
DCLK1, DCLK2, DCLK3, DDR1, DDR2, DGUOK, DIPK1B, DLG1, DLG2, DLG3, DLG4, DMPK, DNAAF2, DSTYK, DYRK1A, DYRK1B, DYRK3, DYRK4, EDA, EDA2R, EGFR, EIF2AK1, EIF2AK3, EP300, EPB41,
EPB41L5, EPHA1, EPHA10, EPHA3, EPHA4, EPHA5, EPHA6, EPHA7, EPHA8, EPHB1, EPHB3, EPHB6, ERBB2, ERBB3, ERBB4, ERC1, ERN1, ERN2, ETS1, FES, FGFR1, FGFR2, FGFR3, FGFR4, FKBP8,
FLNA, FLNC, FLT4, FOXP3, FSD2, FYN, GAK, GFAP, GIT1, GNA11, GNAL, GNAO1, GNAS, GRB2, GRIA1, GRIA4, GRIN1, GRIN2B, GRK1, GRK2, GRK3, GRK4, GRK5, GRK6, GRK7,
GRM2, GRM3, GRM4, GSK3A, GSK3B, GTF2A2, GUCY2C, GUCY2D, GUCY2F, HAX1, HDAC1, HDAC2, HDAC4, HDAC5, HIPK1, HIPK2, HIPK3, HIPK4, HMGB1, HMGB2, HNRNPK, HR, HSF1, HSP90AA1, HSP90AB1,
ICAM1, IGF1R, IKBKB, IKBKG, IL1B, IL6, IL6R, ILK, INS, INSR, INSRR, IQGAP1, IRAK1, IRAK2, IRAK3, IRAK4, IRS1, IRS2, ITGA2, ITGA2B, ITGB1, ITGB1BP1, ITGB3, ITK, ITPKA,
JAK1, JAK2, JAK3, JMY, KALRN, KCNC1, KIT, KRAS, KRT18, KSR1, KSR2, LATS1, LATS2, LCK, LIMK1, LIMK2, LMTK1, LMTK2, LRRC7, LRRK1, LTK, LYN, MADD, MAK, MALT1,
MAP2K1, MAP2K3, MAP2K5, MAP2K6, MAP2K7, MAP3K1, MAP3K10, MAP3K11, MAP3K12, MAP3K13, MAP3K14, MAP3K19, MAP3K2, MAP3K20, MAP3K21, MAP3K3, MAP3K4, MAP3K5, MAP3K6, MAP3K7, MAP3K8, MAP3K9, MAP4K1, MAP4K2, MAP4K3,
MAP4K4, MAP4K5, MAPK1, MAPK10, MAPK11, MAPK12, MAPK14, MAPK15, MAPK3, MAPK4, MAPK6, MAPK8, MAPK8IP1, MAPK8IP3, MAPKAPK2, MAPKAPK3, MAPKAPK5, MAPT, MARK1, MARK2, MARK3, MARK4, MAST1, MAST2, MAST3,
MAST4, MASTL, MATK, MELK, MERTK, MINK1, MKNK2, MOK, MOS, MPDZ, MTDH, MUSK, MYLK, MYLK2, MYLK3, MYLK4, MYO3B, NCOA3, NCS1, NEK1, NEK10, NEK11, NEK3, NEK4, NEK5,
NEK6, NEK8, NEK9, NFKBIA, NFKBID, NIM1K, NLK, NLRC3, NOD1, NOD2, NOS1, NOS3, NPM1, NPR1, NR0B1, NR2F6, NRAP, NRBP1, NRBP2, NRG1, NTRK1, NTRK2, NTRK3, NUAK1, NUAK2,
NUFIP1, NYAP1, OBSCN, PAK1, PAK2, PAK3, PAK4, PAK5, PAK6, PDC, PDGFRA, PDGFRB, PDIK1L, PDPK1, PEAK1, PHACTR3, PHKG1, PHKG2, PIM1, PIM2, PIM3, PKDCC, PKMYT1, PKN1, PKN2,
PKN3, PLA2G1B, PLCB2, PLCG1, PLK1, PLK2, PLK3, PLK5, PNCK, POMK, PON1, PPARG, PPARGC1A, PPFIA1, PPM1F, PPP1R12A, PPP1R12B, PPP1R27, PRAG1, PRKAA1, PRKAA2, PRKACA, PRKACB, PRKACG, PRKAR1B,
PRKAR2A, PRKAR2B, PRKCA, PRKCB, PRKCD, PRKCE, PRKCG, PRKCH, PRKCI, PRKCQ, PRKCZ, PRKD1, PRKD2, PRKG1, PRKG2, PRKN, PRKX, PRKY, PRMT8, PSKH1, PSKH2, PSMC5, PSMD4, PTEN, PTK2B,
PTK6, PTK7, PTPN11, PTPN5, PTTG1, PXK, RAD23A, RAD23B, RAF1, RAPGEF3, RARA, RBCK1, RCHY1, RELA, RET, RHEBL1, RIMS1, RIPK1, RIPK2, RIPK3, RNF25, RNF31, ROCK1, ROCK2, ROR1,
ROR2, RPS3, RPS6KA1, RPS6KA2, RPS6KA3, RPS6KA4, RPS6KA5, RPS6KA6, RPS6KB1, RPS6KB2, RPS6KC1, RPS6KL1, RRP7A, RSF1, RYK, SBK1, SBK2, SCYL2, SGK2, SGK3, SHH, SIK1, SIK2, SIK3, SIRT1,
SLC6A3, SLK, SMAD2, SMAD3, SMAD4, SMARCA4, SMARCB1, SNRK, SOCS1, SP100, SPEG, SPTAN1, SQSTM1, SRC, SRF, SRMS, SRPK2, SRPK3, STAT1, STK11, STK24, STK25, STK3, STK31, STK32A,
STK32B, STK32C, STK33, STK35, STK36, STK38, STK38L, STK39, STK4, STK40, STKLD1, STMN4, STRADA, STRADB, STYK1, SUMO1, SYN1, SYNGAP1, TANC1, TAOK2, TCF7L2, TEK, TESK2, TEX14, TFAP4,
TGFB1, TGFBR1, THRA, TICAM1, TLK1, TLK2, TLR2, TLR3, TLR4, TLR9, TNF, TNFRSF11A, TNFRSF8, TNFSF11, TNIK, TNK2, TNKS, TNNI3K, TRAF1, TRAF2, TRAF4, TRAF5, TRAF6, TRIB1, TRIB2,
TRIB3, TRIM46, TRIO, TSSK1B, TSSK2, TSSK3, TSSK4, TSSK6, TTBK1, TTBK2, UBE2N, UBE2V1, UHMK1, ULK1, ULK2, ULK3, ULK4, VAV2, VRK3, VTN, WEE2, WNK2, WNK3, YWHAB, YWHAE,
YWHAQ, YWHAZ, ZAP70, ZMYM1
